Gene list: Enlarged Uterus (MP:0004906)
Species: Mus musculus
Database: Enrichr library KOMP2 Mouse Phenotypes 2022
Set type: genes associated with a phenotype
Resource: https://www.mousephenotype.org/

Genes (37):
- Cnga3 (cyclic nucleotide gated channel alpha 3)
- Panx2 (pannexin 2)
- Cxcl12 (C-X-C motif chemokine ligand 12)
- Anxa1 (annexin A1)
- Papolb (poly (A) polymerase beta (testis specific))
- Dnm2 (dynamin 2)
- Spata46 (spermatogenesis associated 46)
- Bfsp1 (beaded filament structural protein 1, in lens-CP94)
- Angptl3 (angiopoietin-like 3)
- Tlr4 (toll-like receptor 4)
- Efna5 (ephrin A5)
- Slc17a8 (solute carrier family 17 (sodium-dependent inorganic phosphate cotransporter), member 8)
- Gjb4 (gap junction protein, beta 4)
- Fads6 (fatty acid desaturase domain family, member 6)
- Ppp4r3b (protein phosphatase 4 regulatory subunit 3B)
- Marchf3 (membrane associated ring-CH-type finger 3)
- Prss33 (serine protease 33)
- Nphp1 (nephronophthisis 1 (juvenile) homolog (human))
- Casr (calcium-sensing receptor)
- Btg1 (BTG anti-proliferation factor 1)
- Nme2 (NME/NM23 nucleoside diphosphate kinase 2)
- Sox4 (SRY (sex determining region Y)-box 4)
- Med1 (mediator complex subunit 1)
- Ptpn14 (protein tyrosine phosphatase, non-receptor type 14)
- Fcrla (Fc receptor-like A)
- Fam199x (family with sequence similarity 199, X-linked)
- Dock4 (dedicator of cytokinesis 4)
- Ccbe1 (collagen and calcium binding EGF domains 1)
- Niban1 (niban apoptosis regulator 1)
- Cxcl17 (C-X-C motif chemokine ligand 17)
- Asb7 (ankyrin repeat and SOCS box-containing 7)
- Shld1 (shieldin complex subunit 1)
- Prdm8 (PR domain containing 8)
- Btbd17 (BTB domain containing 17)
- Slitrk2 (SLIT and NTRK-like family, member 2)
- Rpe (ribulose-5-phosphate-3-epimerase)
- Gna15 (guanine nucleotide binding protein, alpha 15)
